MP_ABNORMAL_PILIARY_CANAL_MORPHOLOGY
Mus musculus, MSigDB 2026.2.Mm, Mammalian Phenotype Ontology

any structural anomaly of the tubular connection that is found between the epidermal surface and the most distal part of the hair follicle inner root sheath and contains the hair shaft

Exact source: MP:0030570

Members (10):
- Fa2h (fatty acid 2-hydroxylase)
- Lbr (lamin B receptor)
- Acer1 (alkaline ceramidase 1)
- Ahr (aryl-hydrocarbon receptor)
- Ctsl (cathepsin L)
- Hr (Hr, lysine demethylase and nuclear receptor corepressor)
- Cers4 (ceramide synthase 4)
- Mpzl3 (myelin protein zero-like 3)
- Scd1 (stearoyl-Coenzyme A desaturase 1)
- St14 (suppression of tumorigenicity 14 (colon carcinoma))
